deoxyribonucleoside monophosphate catabolic process
Xenopus tropicalis, Gene Ontology annotations

The chemical reactions and pathways resulting in the breakdown of a deoxyribonucleoside monophosphate, a compound consisting of a nucleobase linked to a deoxyribose sugar esterified with phosphate on the sugar.

Identifier: GO:0009159
Synonyms: deoxyribonucleoside monophosphate breakdown; deoxyribonucleoside monophosphate catabolism; deoxyribonucleoside monophosphate degradation
Parent terms: is a nucleoside monophosphate catabolic process
Aspect: biological process
Evidence codes: IEA electronic annotation

Genes annotated directly (1):
- hddc2 (HD domain containing 2): acts upstream of or within, IEA
